# negative regulation of transmembrane transport

Organism: Bos taurus
Source: Gene Ontology annotations
Aspect: biological process
Evidence codes: IEA electronic annotation

Any process that stops, prevents, or reduces the frequency, rate or extent of the directed movement of a solute from one side of a membrane to the other.

Genes annotated directly (2):
- OSR1 (odd-skipped related transcription factor 1): involved in, IEA
- A0AAA9TJD5: involved in, IEA

Further genes annotated to more specific terms (29):
- CBARP (CACN subunit beta associated regulatory protein)
- CLDN3 (claudin 3)
- SLC30A1 (solute carrier family 30 member 1)
- COMMD1 (copper metabolism domain containing 1)
- MMP9 (matrix metallopeptidase 9)
- OAZ3 (ornithine decarboxylase antizyme 3)
- UCP2 (uncoupling protein 2)
- PLN (phospholamban)
- CALM2 (calmodulin 2)
- FKBP1A (FKBP prolyl isomerase 1A)
- GRB10 (growth factor receptor bound protein 10)
- OAZ2 (ornithine decarboxylase antizyme 2)
- PRKCB (protein kinase C beta)
- IRS2 (insulin receptor substrate 2)
- IGF1 (insulin like growth factor 1)
- INPP5K (inositol polyphosphate-5-phosphatase K)
- EPO (erythropoietin)
- ARL6IP5 (ADP ribosylation factor like GTPase 6 interacting protein 5)
- KCNH2 (potassium voltage-gated channel subfamily H member 2)
- NEDD4 (NEDD4 E3 ubiquitin protein ligase)
- NEDD4L (NEDD4 like E3 ubiquitin protein ligase)
- LEP (leptin)
- MCUB (mitochondrial calcium uniporter dominant negative subunit beta)
- AKT1 (AKT serine/threonine kinase 1)
- KCNRG (potassium channel regulator)
- PID1 (phosphotyrosine interaction domain containing 1)
- THBS1 (thrombospondin 1)
- FKBP1B (FKBP prolyl isomerase 1B)
- APPL2 (adaptor protein, phosphotyrosine interacting with PH domain and leucine zipper 2)

Identifier: GO:0034763
Synonyms: down regulation of transmembrane transport; down-regulation of transmembrane transport; downregulation of transmembrane transport; negative regulation of membrane transport
Parent terms: is a regulation of transmembrane transport; is a negative regulation of cellular process; is a negative regulation of transport
Regulates: negatively regulates transmembrane transport
Child terms with annotated genes: negative regulation of L-glutamate import across plasma membrane (1); negative regulation of long-chain fatty acid import across plasma membrane (3); negative regulation of D-glucose transmembrane transport (6); negative regulation of monoatomic ion transmembrane transport (18); negative regulation of polyamine transmembrane transport (2); negative regulation of phosphate transmembrane transport (1)
